Organism: Homo sapiens
Source: Harmonizome dataset GO Biological Process Annotations
Set type: biological process
Association: gene-biological process associations from curated gene annotations
Measurement: association by literature curation

Genes (13):
NLGN3 GLS GLRA1 NLGN2 PHOX2B TSHZ3 PBX3 NLGN1 ADORA1 MECP2 TLX3 ATP1A2 GSX2

Gene list: regulation of respiratory gaseous exchange by neurological system process
A process carried out by the nervous system that is required for the proper control of respiratory gaseous exchange. This process occurs in the respiratory center of the brain in vertebrates. (Gene Ontology, GO_0002087)
Link: http://amigo.geneontology.org/amigo/term/GO:0002087
